KCIMOH1 PANCREAS
Homo sapiens, Enrichr library Cancer Cell Line Encyclopedia

Set type: genes highly expressed in a cancer cell line relative to other lines
Resource: https://portals.broadinstitute.org/ccle/home

Genes (90):
BTBD16, TMEM163, BDNF-AS, DEPP1, B3GALT5-AS1, ZFYVE9, OASL, LOC100169752, XK, EPHB6, SLC15A1, CNGA1, CYP2S1, ANXA10, ATP8B3, DNAH5, EDAR, LIPH, KCNMB4, ALPP, LOC100506312, LOC100507384, SCP2, IRAK2, XIRP2,
PCDH7, SPINK4, CADM2, IL33R, ANGPTL2, DKK4, CDKN2A-AS1, THSD7A, SLC29A3, POLB, TFF2, SLITRK6, SLC45A3, CCK, IL18R1, YWHAH-AS1, CP, RASSF9, TSNARE1, BPIFB1, PSCA, CST2, DUSP9, CIMIP2B, GCM2,
FABP4, LINC01465, EPHA7, IFNE, CDON, LOC100133311, IDUA, CXCL14, CST1, LOC285943, ART1, VSIG2, CCN6, ESAM, LOC146336, CST4, ADH1C, TRIM31, RERG, H3-4, ETV3, TECTB, MUC5AC, PDGFRL, LOC100505746,
MUC4, SLC26A9, DNAH2, KBTBD12, KIF9-AS1, LOC100130502, CTSE, PAX7, CT83, HAL, SPATA6L, LINC02875, GKN1, KLHL35, MMP28
